Disease: Waardenburg syndrome type 4A
Species: Rattus norvegicus
Database: Alliance of Genome Resources disease annotations
Description: A Waardenburg syndrome characterized by pigmentary abnormalities of the hair, skin, and eyes, congenital sensorineural hearing loss, and Hirschsprung disease that has material basis in heterozygous or homozygous mutation in the EDNRB gene on chromosome 13q22.
Identifier: DOID:0110953
Synonyms: Waardenburg syndrome type IVA; WAARDENBURG SYNDROME WITH HIRSCHSPRUNG DISEASE, TYPE 4A; WS4A
Parent terms: is a Waardenburg Syndrome Type 4
Evidence codes: IEA electronic annotation

Associated genes (1):
- Ednrb (endothelin receptor type B): implicated via orthology, IEA based on Ednrb (Mmu); IEA based on EDNRB (Hsa)
